Organism: Homo sapiens
Source: Orphanet rare diseases and associated genes

Associated genes (2):
- LAMB1 (laminin subunit beta 1): disease-causing germline mutation(s), PMID:23472759
- TMTC3 (transmembrane O-mannosyltransferase targeting cadherins 3): disease-causing germline mutation(s), PMID:27773428 PMID:28973161 PMID:33293961

Disease: Cobblestone lissencephaly without muscular or ocular involvement
A rare, genetic, cobblestone lissencephaly disease characterized by the presence of a constellation of brain malformations, including cortical gyral and sulcus anomalies, white matter signal abnormalities, cerebellar dysplasia and brainstem hypoplasia, existing alone or in conjunction with minimal muscular and ocular abnormalities, typically manifesting with severe developmental delay, increased head circumference, hydrocephalus and seizures.
Identifier: ORPHA:352682
Parent terms: is a Cobblestone lissencephaly
